Organism: Homo sapiens
Source: Orphanet rare diseases and associated genes

Associated genes (1):
- CILK1 (ciliogenesis associated kinase 1): disease-causing germline mutation(s), PMID:19185282

Disease: Endocrine-cerebro-osteodysplasia syndrome
Endocrine-cerebro-osteodysplasia (ECO) syndrome is characterized by various anomalies of the endocrine, cerebral, and skeletal systems resulting in neonatal mortality.
Identifier: ORPHA:199332
Parent terms: is a Dysostosis with limb and face anomalies as a major feature; is a Lethal multiple congenital anomalies/dysmorphic syndrome; is a Genetic chronic primary adrenal insufficiency; is a Genetic lethal multiple congenital anomalies/dysmorphic syndrome
